ZSCAN5A (zinc finger and SCAN domain containing 5A)
Homo sapiens, ChIP-Atlas target genes

Method: ChIP-seq peaks within 5 kb of the transcription start site, averaged over public experiments; at most 1,000 genes are listed

Genes ranked by mean peak score (45):
- FRG2C (FSHD region gene 2 family member C)
- FRG2 (FSHD region gene 2)
- COL23A1 (collagen type XXIII alpha 1 chain)
- RPS29 (ribosomal protein S29)
- POLR3E (RNA polymerase III subunit E)
- MTRNR2L1 (MT-RNR2 like 1 (pseudogene))
- DUX4 (double homeobox 4)
- TRIM7 (tripartite motif containing 7)
- GTPBP6 (GTP binding protein 6)
- OR1J4 (olfactory receptor family 1 subfamily J member 4)
- LTA4H (leukotriene A4 hydrolase)
- BORCS6 (BLOC-1 related complex subunit 6)
- GSTA4 (glutathione S-transferase alpha 4)
- FBXO31 (F-box protein 31)
- HMGN4 (high mobility group nucleosomal binding domain 4)
- SHF (Src homology 2 domain containing F)
- SCGB1C1 (secretoglobin family 1C member 1)
- SACM1L (SAC1 like phosphatidylinositide phosphatase)
- PSMA3 (proteasome 20S subunit alpha 3)
- NCOA7 (nuclear receptor coactivator 7)
- BCAR3 (BCAR3 adaptor protein, NSP family member)
- ZNF839 (zinc finger protein 839)
- KNL1 (kinetochore scaffold 1)
- PRMT5 (protein arginine methyltransferase 5)
- TIA1 (TIA1 cytotoxic granule associated RNA binding protein)
- TEX9 (testis expressed 9)
- RFX7 (regulatory factor X7)
- H4C8 (H4 clustered histone 8)
- MTRNR2L2 (MT-RNR2 like 2 (pseudogene))
- MSH3 (mutS homolog 3)
- DHFR (dihydrofolate reductase)
- RNASE4 (ribonuclease A family member 4)
- BRMS1 (BRMS1 transcriptional repressor and anoikis regulator)
- B4GAT1 (beta-1,4-glucuronyltransferase 1)
- ANG (angiogenin)
- RAPGEF1 (Rap guanine nucleotide exchange factor 1)
- HSPA6 (heat shock protein family A (Hsp70) member 6)
- MTRNR2L8 (MT-RNR2 like 8 (pseudogene))
- OPRL1 (opioid related nociceptin receptor 1)
- LKAAEAR1 (LKAAEAR motif containing 1)
- CCDC107 (coiled-coil domain containing 107)
- TPM1 (tropomyosin 1)
- METTL26 (methyltransferase like 26)
- NDUFS7 (NADH:ubiquinone oxidoreductase core subunit S7)
- SCGB1C2 (secretoglobin family 1C member 2)
